# cornified envelope

Organism: Xenopus tropicalis
Source: Gene Ontology annotations
Aspect: cellular component
Evidence codes: IEA electronic annotation

A type of plasma membrane that has been modified through addition of distinct intracellular and extracellular components, including ceramide, found in cornifying epithelial cells (corneocytes).

Genes annotated directly (2):
- pkp1 (plakophilin 1): located in, IEA
- ppl (periplakin): located in, IEA

Identifier: GO:0001533
Parent terms: is a plasma membrane
